Rho GTPase activation protein
Homo sapiens, Harmonizome dataset InterPro Predicted Protein Domain Annotations

Link: https://www.ebi.ac.uk/interpro/entry/IPR008936
Set type: protein domain
Association: protein-protein domain associations by sequence similarity to domain signatures
Measurement: association by computational motif search

Genes (88):
- ABR (ABR activator of RhoGEF and GTPase)
- ARAP1 (ArfGAP with RhoGAP domain, ankyrin repeat and PH domain 1)
- ARAP2 (ArfGAP with RhoGAP domain, ankyrin repeat and PH domain 2)
- ARAP3 (ArfGAP with RhoGAP domain, ankyrin repeat and PH domain 3)
- ARHGAP1 (Rho GTPase activating protein 1)
- ARHGAP10 (Rho GTPase activating protein 10)
- ARHGAP11A (Rho GTPase activating protein 11A)
- ARHGAP11B (Rho GTPase activating protein 11B)
- ARHGAP12 (Rho GTPase activating protein 12)
- ARHGAP15 (Rho GTPase activating protein 15)
- ARHGAP17 (Rho GTPase activating protein 17)
- ARHGAP18 (Rho GTPase activating protein 18)
- ARHGAP19 (Rho GTPase activating protein 19)
- ARHGAP20 (Rho GTPase activating protein 20)
- ARHGAP21 (Rho GTPase activating protein 21)
- ARHGAP22 (Rho GTPase activating protein 22)
- ARHGAP23 (Rho GTPase activating protein 23)
- ARHGAP24 (Rho GTPase activating protein 24)
- ARHGAP25 (Rho GTPase activating protein 25)
- ARHGAP26 (Rho GTPase activating protein 26)
- ARHGAP27 (Rho GTPase activating protein 27)
- ARHGAP29 (Rho GTPase activating protein 29)
- ARHGAP30 (Rho GTPase activating protein 30)
- ARHGAP31 (Rho GTPase activating protein 31)
- ARHGAP32 (Rho GTPase activating protein 32)
- ARHGAP33 (Rho GTPase activating protein 33)
- ARHGAP35 (Rho GTPase activating protein 35)
- ARHGAP36 (Rho GTPase activating protein 36)
- ARHGAP39 (Rho GTPase activating protein 39)
- ARHGAP4 (Rho GTPase activating protein 4)
- ARHGAP42 (Rho GTPase activating protein 42)
- ARHGAP44 (Rho GTPase activating protein 44)
- ARHGAP45 (Rho GTPase activating protein 45)
- ARHGAP5 (Rho GTPase activating protein 5)
- ARHGAP6 (Rho GTPase activating protein 6)
- ARHGAP8 (Rho GTPase activating protein 8)
- ARHGAP9 (Rho GTPase activating protein 9)
- BCR (BCR activator of RhoGEF and GTPase)
- CHN1 (chimerin 1)
- CHN2 (chimerin 2)
- DAB2IP (DAB2 interacting protein)
- DEPDC1 (DEP domain containing 1)
- DEPDC1B (DEP domain containing 1B)
- DLC1 (DLC1 Rho GTPase activating protein)
- FAM13A (family with sequence similarity 13 member A)
- FAM13B (family with sequence similarity 13 member B)
- GAPVD1 (GTPase activating protein and VPS9 domains 1)
- GMIP (GEM interacting protein)
- INPP5B (inositol polyphosphate-5-phosphatase B)
- IQGAP1 (IQ motif containing GTPase activating protein 1)
- IQGAP2 (IQ motif containing GTPase activating protein 2)
- IQGAP3 (IQ motif containing GTPase activating protein 3)
- MYO9A (myosin IXA)
- MYO9B (myosin IXB)
- NF1 (neurofibromin 1)
- OCRL (OCRL inositol polyphosphate-5-phosphatase)
- OPHN1 (oligophrenin 1)
- PIK3R1 (phosphoinositide-3-kinase regulatory subunit 1)
- PIK3R2 (phosphoinositide-3-kinase regulatory subunit 2)
- PLXNA1 (plexin A1)
- PLXNA2 (plexin A2)
- PLXNA3 (plexin A3)
- PLXNA4 (plexin A4)
- PLXNB1 (plexin B1)
- PLXNB2 (plexin B2)
- PLXNB3 (plexin B3)
- PLXNC1 (plexin C1)
- PLXND1 (plexin D1)
- RACGAP1 (Rac GTPase activating protein 1)
- RALBP1 (ralA binding protein 1)
- RASA1 (RAS p21 protein activator 1)
- RASA2 (RAS p21 protein activator 2)
- RASA3 (RAS p21 protein activator 3)
- RASA4 (RAS p21 protein activator 4)
- RASA4B (RAS p21 protein activator 4B)
- RASAL1 (RAS protein activator like 1)
- RASAL2 (RAS protein activator like 2)
- RASAL3 (RAS protein activator like 3)
- SH3BP1 (SH3 domain binding protein 1)
- SRGAP1 (SLIT-ROBO Rho GTPase activating protein 1)
- SRGAP2 (SLIT-ROBO Rho GTPase activating protein 2)
- SRGAP3 (SLIT-ROBO Rho GTPase activating protein 3)
- STARD13 (StAR related lipid transfer domain containing 13)
- STARD8 (StAR related lipid transfer domain containing 8)
- SYDE1 (synapse defective Rho GTPase activating protein 1)
- SYDE2 (synapse defective Rho GTPase homolog 2)
- SYNGAP1 (synaptic Ras GTPase activating protein 1)
- TAGAP (T cell activation RhoGTPase activating protein)
